CDK5 (Homo sapiens): relations recorded in curated interaction databases

CDK5 interacts with AATK (IntAct/BioGRID) [PMID 14521924]; ABL1 (HPRD) [PMID 10896159]; ACTN1 (HPRD) [PMID 12223541]; ACTR3 (IntAct) [PMID 32814053]; AFF4 (BioGRID) [PMID 36736316]; AGL (IntAct/BioGRID) [PMID 32707033]; AHSG (IntAct/BioGRID) [PMID 32707033]; ALAS1 (IntAct/BioGRID) [PMID 21900206]; AMPH (BioGRID/HPRD) [PMID 11113134, 17419807]; ANKRD55 (BioGRID) [PMID 31620119]; APP (IntAct/BioGRID/HPRD) [PMID 8764598, 21832049, 32814053]; AURKC (IntAct/BioGRID) [PMID 28514442]; BAG6 (BioGRID) [PMID 21900206]; BDNF (IntAct) [PMID 32814053]; BRCC3 (BioGRID) [PMID 31787240]; BRD4 (BioGRID) [PMID 32416067]; C2CD5 (IntAct/BioGRID) [PMID 23455922, 23602568, 25852190, 26186194, 28514442, 32707033 and 2 more]; CABLES1 (IntAct/BioGRID/HPRD) [PMID 10896159, 20559324, 23455922, 23602568, 25852190, 26186194 and 4 more]; CABLES2 (IntAct/BioGRID/HPRD) [PMID 11955625, 23455922, 23602568, 25852190, 32707033, 36736316]; CAMK2A (HPRD) [PMID 12223541]; CCNA2 (IntAct/BioGRID) [PMID 23455922, 28514442, 33961781, 36736316]; CCNB1 (IntAct/BioGRID) [PMID 23455922, 23602568, 25852190, 26186194, 28514442, 32707033 and 3 more]; CCNB2 (BioGRID) [PMID 36736316]; CCNC (IntAct) [PMID 25852190]; CCND1 (IntAct/BioGRID) [PMID 21654808, 28514442, 33961781, 34591642].
CDK5 interacts with CCND2 (IntAct/BioGRID/HPRD) [PMID 9422379, 23455922, 23602568, 25416956, 26186194, 26871637 and 5 more]; CCND3 (IntAct/BioGRID) [PMID 23455922, 23602568, 26186194, 28514442, 32296183, 33961781 and 1 more]; CCNE1 (IntAct/BioGRID) [PMID 23602568, 28514442, 33961781]; CCNF (BioGRID) [PMID 36114006]; CCNG1 (HPRD) [PMID 9013862]; CCNI (IntAct/BioGRID) [PMID 25852190, 32296183, 33961781, 36736316]; CCNI2 (IntAct/BioGRID) [PMID 26186194, 28514442, 33961781]; CCNK (BioGRID) [PMID 36736316]; CCNO (BioGRID) [PMID 33961781]; CCT2 (IntAct/BioGRID) [PMID 23455922, 25852190]; CCT3 (IntAct/BioGRID) [PMID 23455922, 25852190, 32707033]; CCT4 (IntAct/BioGRID) [PMID 23455922, 25852190, 32707033]; CCT5 (IntAct/BioGRID) [PMID 23455922, 25852190]; CCT6A (IntAct/BioGRID) [PMID 23455922, 25852190]; CCT7 (IntAct/BioGRID) [PMID 23455922, 25852190, 32707033]; CCT8 (IntAct/BioGRID) [PMID 23455922, 25852190, 32707033]; CDC25A (BioGRID) [PMID 22899714]; CDC25B (BioGRID) [PMID 11516829, 22899714]; CDC25C (BioGRID) [PMID 22899714]; CDC37 (IntAct/BioGRID/HPRD) [PMID 9150368, 21163940, 33961781]; CDC42 (BioGRID) [PMID 31871319]; CDK14 (IntAct/BioGRID) [PMID 26186194, 28514442, 33961781]; CDK16 (IntAct/BioGRID/HPRD) [PMID 12084709, 32707033]; CDK18 (IntAct/BioGRID) [PMID 23455922]; CDK2 (BioGRID) [PMID 33961781].
CDK5 interacts with CDK20 (IntAct/BioGRID) [PMID 26186194, 28514442, 33961781]; CDK3 (IntAct/BioGRID) [PMID 23455922, 25852190, 28514442, 33961781]; CDK4 (HPRD) [PMID 11254741]; CDK5R1 (BIND/IntAct/DIP/BioGRID) [PMID 8090221, 9038181, 10604467, 11389014, 11583627, 14521924 and 16 more]; CDK5R2 (HPRD) [PMID 10683146]; CDK5RAP1 (HPRD) [PMID 11882646]; CDK5RAP2 (BioGRID/HPRD) [PMID 10721722, 10915792]; CDK5RAP3 (HPRD) [PMID 10721722]; CDK6 (IntAct/BioGRID) [PMID 32707033]; CDK7 (DIP/BioGRID) [PMID 16327805, 36042349]; CDKN1A (IntAct/BioGRID/HPRD) [PMID 11254741, 15890360, 23443559, 23455922, 23602568, 30833792 and 1 more]; CDKN1B (IntAct/BioGRID/HPRD) [PMID 15890360, 23455922, 23543736, 23602568, 25483085, 25852190 and 5 more]; CEP128 (IntAct/BioGRID) [PMID 26638075]; CFTR (IntAct) [PMID 36012204]; CHFR (BioGRID) [PMID 19182791]; CHN1 (HPRD) [PMID 15013773]; CHORDC1 (IntAct/BioGRID) [PMID 27173435]; CKS1B (BioGRID) [PMID 36736316]; CKS2 (BioGRID) [PMID 36736316]; CNPPD1 (IntAct/BioGRID) [PMID 28514442, 33961781]; COPZ1 (IntAct/BioGRID) [PMID 27173435]; COX5B (BioGRID) [PMID 36736316]; CRELD2 (IntAct) [PMID 21900206]; CSNK1D (HPRD) [PMID 10500146]; DAB1 (BioGRID/HPRD) [PMID 12077184, 18076569].
CDK5 interacts with DBN1 (IntAct) [PMID 23979715]; DCLK3 (IntAct/BioGRID) [PMID 23602568, 32707033]; DCX (HPRD) [PMID 14741103]; DHX9 (HPRD) [PMID 11254741]; DIABLO (BioGRID) [PMID 35941108]; DIS3 (IntAct/BioGRID) [PMID 27173435]; DNM1 (BioGRID/HPRD) [PMID 12855954, 15834155]; DNMT1 (BioGRID) [PMID 26602018]; DRG1 (IntAct/BioGRID) [PMID 27173435]; ECT2 (BioGRID) [PMID 22990118]; EGFR (BioGRID) [PMID 24797263]; EGLN3 (BioGRID) [PMID 26972000]; EIF5B (BioGRID) [PMID 36736316]; EPRS1 (IntAct/DIP) [PMID 21220307]; ERBB3 (HPRD) [PMID 12824184]; EZR (HPRD) [PMID 12769842]; FBXW11 (BioGRID) [PMID 25515538]; FIBP (IntAct/BioGRID) [PMID 23455922, 23602568, 25852190, 26186194, 28514442, 32707033 and 2 more]; FKBP4 (BioGRID) [PMID 26602018]; FKBP5 (BioGRID) [PMID 26602018]; FSD1 (HPRD) [PMID 12154070]; FYN (HPRD) [PMID 12372285]; FZR1 (BioGRID) [PMID 18818692, 22654103, 23589330]; GAK (BioGRID/HPRD) [PMID 9013862]; GAPDH (IntAct/BioGRID) [PMID 30021884].
CDK5 interacts with GBP1 (BioGRID) [PMID 22939629]; GLUD1 (IntAct/BioGRID) [PMID 23455922]; GORASP2 (IntAct/BioGRID) [PMID 27173435]; GRIN2A (HPRD) [PMID 11675505]; GRM5 (BioGRID) [PMID 30214040]; GSK3B (BioGRID/HPRD) [PMID 15652488, 16519508]; H1-0 (BioGRID) [PMID 12970441]; H1-1 (BioGRID) [PMID 10604467, 16029324, 29651006]; H1-5 (BioGRID) [PMID 11516829]; HDAC4 (BioGRID) [PMID 16356933]; HECTD1 (BioGRID) [PMID 33961781]; HEXIM1 (BioGRID) [PMID 29845934]; HIF1AN (BioGRID) [PMID 26972000]; HLA-A (IntAct) [PMID 34591642]; HMGB2 (BioGRID) [PMID 36736316]; HMGCS1 (BioGRID) [PMID 19953087]; HNF4A (BIND) [PMID 14988562]; HOOK1 (IntAct) [PMID 32814053]; HSCB (IntAct/BioGRID) [PMID 28380382]; HSP90AA1 (IntAct/BioGRID) [PMID 23455922]; HSP90AB1 (IntAct/BioGRID) [PMID 23455922]; HTR6 (BioGRID) [PMID 23027611]; HTRA2 (BioGRID) [PMID 17906618]; INS (BioGRID) [PMID 32457219]; KIF26B (BioGRID) [PMID 22768111].
CDK5 interacts with LARP7 (BioGRID) [PMID 29845934]; LMTK2 (BioGRID) [PMID 12832520]; LRRK2 (IntAct/BioGRID) [PMID 26268594, 31046837]; LZTS2 (BioGRID) [PMID 29395067]; MAP2K1 (HPRD) [PMID 11684694]; MAPK1 (HPRD) [PMID 10762698]; MAPK10 (HPRD) [PMID 11823425]; MAPK15 (IntAct/BioGRID) [PMID 32707033]; MAPT (IntAct/BioGRID/HPRD) [PMID 9353289, 9614189, 9735171, 10762698, 11943163, 12387894 and 8 more]; MAST1 (IntAct/BioGRID) [PMID 21163940]; MBP (BioGRID) [PMID 17906618]; MDGA1 (BioGRID) [PMID 33961781]; MEF2A (HPRD) [PMID 12691662]; MEOX2 (BioGRID) [PMID 32296183]; MIB1 (BioGRID) [PMID 31462741]; MIR9-1HG (HPRD) [PMID 10995546]; MLLT1 (BioGRID) [PMID 36736316]; MYCN (BIND) [PMID 16139224]; NDEL1 (BioGRID/HPRD) [PMID 11163260, 12796778]; NEDD4 (BioGRID) [PMID 19953087]; NEDD4L (BioGRID) [PMID 19953087]; NEFH (HPRD) [PMID 10762698]; NEFM (HPRD) [PMID 10762698]; NES (BioGRID/HPRD) [PMID 12832492, 17036052]; NF2 (BioGRID) [PMID 26549023].
CDK5 interacts with NRAS (IntAct/BioGRID) [PMID 30194290]; NTRK1 (BioGRID) [PMID 25921289]; NUBP2 (BioGRID) [PMID 26344197]; NUMBL (IntAct) [PMID 32814053]; ODF1 (BioGRID) [PMID 17762160]; PAK1 (BioGRID/HPRD) [PMID 11604394]; PCNA (BioGRID/HPRD) [PMID 9545286, 11254741, 33961781]; PGRMC1 (BioGRID) [PMID 31067491]; PIKFYVE (BioGRID) [PMID 28637746]; PIP5K1C (BioGRID/HPRD) [PMID 15738269, 17290217]; PLEKHA4 (BioGRID) [PMID 31091453]; POF1B (IntAct/BioGRID) [PMID 32707033]; PPARG (IntAct/BioGRID) [PMID 22078880, 22584573, 23178929, 31319193]; PPIA (IntAct) [PMID 32814053]; PPP1CA (IntAct) [PMID 11320080]; PPP1R1B (HPRD) [PMID 10604473]; PPP1R2 (HPRD) [PMID 11320080]; PRCC (IntAct/BioGRID) [PMID 27173435]; PRKN (IntAct/BioGRID) [PMID 17327227, 32814053, 35256949]; PSEN1 (IntAct/BioGRID/HPRD) [PMID 12056836, 21163940]; PTK2 (IntAct/BioGRID) [PMID 32707033]; PTPN2 (HPRD) [PMID 15030318]; PURA (HPRD) [PMID 12972605]; RAC1 (BioGRID) [PMID 31871319]; RAC2 (BioGRID) [PMID 31871319].
CDK5 interacts with RAC3 (BioGRID) [PMID 31871319]; RB1 (BioGRID) [PMID 10049762]; RHOA (BioGRID) [PMID 31871319]; RHOB (BioGRID) [PMID 31871319]; RHOD (BioGRID) [PMID 31871319]; RHOF (BioGRID) [PMID 31871319]; RHOG (BioGRID) [PMID 31871319]; RHOH (BioGRID) [PMID 31871319]; RHOJ (BioGRID) [PMID 31871319]; RHOQ (BioGRID) [PMID 31871319]; RHOU (BioGRID) [PMID 31871319]; RND1 (BioGRID) [PMID 31871319]; RND2 (BioGRID) [PMID 31871319]; RND3 (BioGRID) [PMID 31871319]; RNF32 (IntAct/BioGRID) [PMID 21163940]; RPA1 (HPRD) [PMID 11254741]; RPE (BioGRID) [PMID 26344197]; RPL34 (BioGRID) [PMID 10049762]; RPTOR (BioGRID) [PMID 25940091]; RSPRY1 (BioGRID) [PMID 33961781]; SARNP (IntAct/BioGRID) [PMID 27173435]; SCYL2 (IntAct/BioGRID) [PMID 27173435]; SEPTIN11 (IntAct/BioGRID) [PMID 27173435]; SEPTIN7 (IntAct/BioGRID) [PMID 27173435]; SET (HPRD) [PMID 11741927].
CDK5 interacts with SH3GLB1 (IntAct/BioGRID) [PMID 27173435]; SKP2 (BioGRID) [PMID 36736316]; SPDYA (IntAct/BioGRID) [PMID 32296183]; SPDYE1 (BioGRID) [PMID 15574121]; SPDYE4 (IntAct/BioGRID) [PMID 32296183, 35016035]; SRC (HPRD) [PMID 10544291]; STIP1 (IntAct/BioGRID) [PMID 23602568]; STUB1 (BioGRID) [PMID 26206088]; STX1A (BioGRID/HPRD) [PMID 9478941]; STXBP1 (BioGRID/HPRD) [PMID 12963086]; SUB1 (IntAct/BioGRID) [PMID 27173435]; SYN1 (HPRD) [PMID 8702879]; SYNJ1 (HPRD) [PMID 14704270]; TBP (IntAct) [PMID 32814053]; TCP1 (IntAct/BioGRID) [PMID 23455922, 32707033]; TFAP2A (IntAct) [PMID 24835590]; TIPARP (BioGRID) [PMID 35439318]; TLN1 (BioGRID) [PMID 19363486]; TMEM94 (IntAct/BioGRID) [PMID 23455922, 23602568, 25852190, 32707033, 36736316]; TOP1 (HPRD) [PMID 11254741]; TP53 (BioGRID/HPRD) [PMID 11483158, 17591690]; TRAP1 (IntAct/BioGRID) [PMID 23455922]; TRIM28 (BioGRID) [PMID 29955894]; TRIM59 (BioGRID) [PMID 31488827]; TRIM67 (BioGRID) [PMID 36215168].
CDK5 interacts with TULP3 (BioGRID) [PMID 33187986]; TUSC2 (BioGRID) [PMID 33961781]; UBE2A (BioGRID) [PMID 28031328]; UCHL1 (BioGRID) [PMID 23543736]; UNC119B (BioGRID) [PMID 33961781]; WASF1 (HPRD) [PMID 16862120]; YBX3 (BioGRID) [PMID 10100871]; ZRANB1 (BioGRID) [PMID 35944360].
CDK5 is in a complex with CCND1 (CORUM) [PMID 7903056]; CCND3 (CORUM) [PMID 7903056]; CDK5R1 (IntAct) [PMID 14681455, 18507738]; CDK5R2 (IntAct) [PMID 14681455, 18507738]; CDKN1A (CORUM) [PMID 7903056]; PCNA (CORUM) [PMID 7903056].